Disease: cerebellar disease
Species: Mus musculus
Database: Rat Genome Database disease ontology annotations
Description: A brain disease that is characterized by damage to brain substance located in cerebellum; has symptom ataxia, has symptom dysarthria, and has symptom cerebellar cognitive affective syndrome.
Identifier: DOID:2786
Synonyms: cerebellar diseases; Cerebellar Disorder; cerebellar disorders; Cerebellar Dysfunction; Cerebellar Dysfunctions; Cerebellar Syndrome
Parent terms: is a brain disease
Child terms with annotated genes: L-2-hydroxyglutaric aciduria (1); Joubert syndrome (82); pontocerebellar hypoplasia (28); cerebellar hypoplasia (80); leukodystrophy and cerebellar atrophy (1); Dandy-Walker syndrome (45); Neurodevelopmental Disorder with Hypotonia and Cerebellar Atrophy, with or without Seizures (1); Cerebellar Neoplasms (4); PORETTI-BOLTSHAUSER SYNDROME (1); Cerebellar, Ocular, Craniofacial, and Genital Syndrome (1); Glycosylphosphatidylinositol Biosynthesis Defect 15 (1); primary cerebellar degeneration (338)
Further genes annotated only to more specific terms: 502
Evidence codes: IAGP association of genotype and phenotype; ISO sequence orthology

Genes annotated directly (12):
- Ahi1 (Abelson helper integration site 1): ISO from CTD PMID:20371615
- Arhgef9 (CDC42 guanine nucleotide exchange factor 9): ISO from ClinVar
- Bcl11a (BCL11 transcription factor A): ISO from ClinVar
- Cask (calcium/calmodulin dependent serine protein kinase): ISO from CTD PMID:19165920
- Med12 (mediator complex subunit 12): ISO from ClinVar PMID:25741868
- Nos1 (nitric oxide synthase 1, neuronal): ISO from CTD PMID:25511929
- Ptf1a (pancreas specific transcription factor, 1a): ISO from CTD PMID:15543146
- Rpgrip1l (Rpgrip1-like): ISO from CTD PMID:17558407
- Scn8a (sodium channel, voltage-gated, type VIII, alpha): ISO from ClinVar PMID:25741868
- Tinf2 (Terf1 (TRF1)-interacting nuclear factor 2): ISO from CTD PMID:18252230
- Zeb2 (zinc finger E-box binding homeobox 2): ISO from CTD PMID:29326173
- Zfp423 (zinc finger protein 423): IAGP from MouseDO
